Organism: Homo sapiens
Source: Alliance of Genome Resources disease annotations
Evidence codes: IAGP association of genotype and phenotype; IEA electronic annotation; IEP expression pattern

Associated genes (6):
- HCN1 (hyperpolarization activated cyclic nucleotide gated potassium channel 1): marker via orthology, IEA based on Hcn1 (Rno)
- DMRTA2 (DMRT like family A2): implicated, IAGP
- SIX3 (SIX homeobox 3): implicated, IAGP
- PTEN (phosphatase and tensin homolog): implicated, IAGP PMID:23124040
- FOXP1 (forkhead box P1): marker, IEP PMID:22759905
- EMX2 (empty spiracles homeobox 2): implicated, IAGP

Further genes annotated to more specific terms (278):
AARS1, AARS2, ACTA1, ACTA2, ACTB, ACTBL2, ACTC1, ACTG1, ACTG2, ACTL7A, ADARB1, ADGRG1, ANKLE2, APC2, ARF1, ARFGEF2, ARX, ASNS, ASPM, ATP1A2, ATR, AUTS2, B3GALNT2, B4GAT1, BLM,
BMP4, BRWD3, BUB1, BUB1B, CAMSAP1, CARS1, CASK, CCDC32, CDK14, CDK15, CDK17, CDK18, CDK4, CDK5, CDK5R1, CDK5R2, CDK5RAP2, CDK6, CENATAC, CENPE, CENPF, CENPT, CEP135, CEP152, CEP57,
CEP85L, CHD3, CHKA, CHKB, CIT, CKAP2L, COL4A1, COL4A2, COPB1, COPB2, COX7B, CPAP, CRADD, CRPPA, CSNK1A1, CSNK1A1L, CSNK1D, CSNK1E, CTNNA2, CTU2, DAG1, DCX, DHX37, DIAPH1, DIAPH2,
DIAPH3, DNA2, DNMT3A, DOHH, DONSON, DPH1, DTYMK, DYNC1H1, DYNC1I2, EFTUD2, EIF2S3, EIF2S3B, EIF4EBP1, EIF5A, ERMARD, ESCO2, ETNK1, ETNK2, EXOC7, EXOSC1, FAM20C, FIG4, FKRP, FKTN, FLNA,
FLVCR1, FMO1, FMO2, FMO3, FMO4, FMO5, FMO6P, GEMIN4, GMPPB, GON4L, GON7, GTF3C3, HIC1, HMGB3, HUWE1, IER3IP1, IFNG, IGF1, KAT6A, KATNB1, KCNA4, KIF11, KIF14, KIF20B, KIF26A,
KIF2A, KIF5C, KNL1, LAGE3, LAMB1, LARGE1, LMNB1, LMNB2, MACF1, MAD1L1, MAD2L1, MANF, MAP1B, MAPKBP1, MCPH1, MED17, MEIS2, MFSD2A, MMP9, MNT, MSMO1, MTOR, MYCN, NANS, NARS1,
NCAPD2, NCAPD3, NCAPH, NDE1, NDEL1, NEDD4L, NHEJ1, NOS1, NOS2, NOS3, NSD1, NSDHL, NSMCE2, NUDC, NUP107, NUP133, NUP37, OCLN, ODF2, OSGEP, PAFAH1B1, PCNT, PDCD6IP, PHC1, PHGDH,
PIDD1, PLAA, PLEKHG2, PLK4, PNKP, POMGNT1, POMGNT2, POMK, POMT1, POMT2, POTEKP, PPIL1, PPP1R15B, PRUNE1, PSAT1, PSMB1, PTPMT1, PUS7, RAB18, RAB3GAP1, RAB3GAP2, RAD50, RBBP8, RELN, RHEB,
RHEBL1, RNU4ATAC, RPL10, RPL10L, RRP7A, RRP7BP, RTTN, RXYLT1, SARS1, SASS6, SLC1A4, SLC25A19, SLC9A6, SLF2, SMC5, SMPD4, SPOP, STAMBP, STIL, STRADA, TBC1D20, TMTC3, TMX2, TP53RK, TP73,
TPRKB, TPTEP2-CSNK1E, TRAPPC14, TRIO, TRIP13, TRMT10A, TSC1, TSC2, TTI1, TUBA1A, TUBA1B, TUBA1C, TUBA3C, TUBA3D, TUBA3E, TUBA4A, TUBA8, TUBAL3, TUBB, TUBB1, TUBB2A, TUBB2B, TUBB3, TUBB4A, TUBB4B,
TUBB6, TUBB8, TUBB8B, TUBG1, TUBG2, TUBGCP2, TUBGCP4, TUBGCP6, UBE3B, VPS13A, VPS13B, VPS13C, WARS1, WDFY3, WDFY4, WDR4, WDR62, WDR73, WDR75, WDR81, WLS, XRCC4, YIPF5, YRDC, YWHAE,
ZEB2, ZIC3, ZNF335

Disease: complex cortical dysplasia with other brain malformations
A brain disease characterized by aberrant neuronal migration and disturbed axonal guidance resulting in variable brain malformations.
Identifier: DOID:0090131
Synonyms: CDCBM; cerebral cortical dysplasia; cerebral cortical dysplasias; Cortical Development Malformation; Cortical Dysplasia; Cortical Dysplasias
Parent terms: is a Nervous System Malformations; is a brain disease
Child terms with annotated genes: complex cortical dysplasia with other brain malformations 9 (1); complex cortical dysplasia with other brain malformations 12 (1); complex cortical dysplasia with other brain malformations 11 (1); complex cortical dysplasia with other brain malformations 10 (1); complex cortical dysplasia with other brain malformations 13 (1); complex cortical dysplasia with other brain malformations 14A (1); complex cortical dysplasia with other brain malformations 14B (1); complex cortical dysplasia with other brain malformations 15 (1); complex cortical dysplasia with other brain malformations 7 (11); complex cortical dysplasia with other brain malformations 2 (1); complex cortical dysplasia with other brain malformations 3 (1); complex cortical dysplasia with other brain malformations 5 (1); complex cortical dysplasia with other brain malformations 6 (1); complex cortical dysplasia with other brain malformations 1 (10); complex cortical dysplasia with other brain malformations 4 (2); CK syndrome (1); Malformations of Cortical Development, Group III (15); Malformations of Cortical Development, Group II (71); Malformations of Cortical Development, Group I (203)
